Organism: Schizosaccharomyces pombe
Source: PomBase single-locus phenotype annotations

Genes whose perturbation gives this phenotype (1):
- lcf1 (long-chain-fatty-acid-CoA ligase Lcf1): lcf1delta (deletion, Enzyme assay data) PMID:12684881; lcf1delta (deletion, Enzyme assay data) PMID:18071249

Phenotype: decreased oleoyl-CoA ligase activity
A molecular function phenotype in which the observed rate of oleoyl-CoA ligase activity is decreased.
Identifier: FYPO:0001302
Synonyms: reduced oleoyl-CoA ligase activity
Parent terms: is a decreased catalytic activity; is a abnormal oleoyl-CoA ligase activity
